# Cholestasis

Organism: Homo sapiens
Source: Harmonizome dataset DISEASES Text-mining Gene-Disease Association Evidence Scores 2025
Set type: disease
Association: gene-disease associations from automated text-mining of biomedical literature
Measurement: association by text-mining

Genes (1308):
ABCB11, ABCB4, NR1H4, GPT, ATP8B1, SLC10A1, CYP7A1, ABCC2, ALB, SLC10A2, CYP8B1, NR0B2, SLC51A, NR1I2, GPBAR1, SLC25A13, SLC51B, ABCC3, F2, GPT2, KRT19, ABCC4, FGF19, SLCO1A2, JAG1,
NR1I3, SLCO1B1, IL6, SULT2A1, ABCG5, AFP, SERPINA1, TNF, CYP27A1, TGFB1, CRP, VPS33B, NUP210, IL1B, KRT7, CYP7B1, TJP2, PPARA, NOTCH2, MYO5B, CYP3A4, BAAT, CEACAM5, ABCG8, VIPAS39,
UGT1A1, AKR1D1, UGT1A6, CFTR, SLCO1B3, FABP6, HSD3B7, FGFR4, UGT1A4, INS, CYP2E1, UGT1A10, SLC4A2, GGT1, UGT1A7, UGT1A8, GGTLC3, HNF4A, PPIG, SLCO4A1, SP100, XPR1, CP, S1PR2, USP53,
TLR4, ENPP2, CD4, IFNG, SCT, DLAT, UGT2B4, CD8A, IL10, BCS1L, GCG, SLCO1C1, NPC1, CCL2, KLB, CYP1A2, F3, CDC50A, SEPSECS, PPARG, NR5A2, CASP3, TIMP1, ATP11C, CTNNB1,
AKT1, ONECUT1, ADD3, COL1A1, NPC2, CYP39A1, KRT18, SLC35A2, SREBF1, GAPDH, ATP7B, ACTB, UGT1A3, ABCB1, TP53, SCTR, CXCL8, DGUOK, TJP1, ABCG2, JUN, IL1A, HGF, CYP2B6, HMOX1,
HP, HNF1B, UGT2B7, MRGPRX4, CD68, KIF12, MRPS7, CCN2, SOX9, HNF1A, STAT3, NFE2L2, CYP2C9, SST, SLC27A5, FOXA2, IL2, IL17A, SLCO2B1, BCL2, MTOR, DNAH8, HMGCR, RXRA, PXDN,
PXDNL, CLDN1, MMP7, IL18, XCR1, CCK, EPCAM, PKD1L1, PIK3CA, SPP1, AQP8, UGT2A2, ATP8A1, UGT1A5, ACE2, MAPK3, PIK3CG, ATP12A, ATP4A, UGT2B28, PIK3CB, SIRT1, PIK3CD, UGT1A9, IL4,
UGT2A3, ICAM1, ALPI, NFKB1, APOB, APOA1, UGT2B11, OCLN, GPX2, GPX3, CFC1, UGT2B10, GPX5, GPX7, ALPG, XPNPEP1, GPX6, IGF1, PNPLA3, GPX8, UGT2B15, FGF4, EGF, UGT2B17, PPARGC1A,
POMC, CYP2D6, FGF10, SLC22A7, TTR, DCDC2, ALPP, ALPL, ABCA1, UNC45A, PCNA, CYCS, FN1, CDC50B, FGF7, LEP, NISCH, MPV17, RAB11A, CLDN7, PKHD1, FGF3, ACE, SMAD4, ACTA1,
FGF22, FGF17, FGF16, EGFR, FGF18, FGF5, FGF8, KRAS, FGF6, FGF20, SCARB1, GLUL, PRKACB, BCHE, FGF9, FAH, PRKACA, SMAD3, SMAD2, GPC1, PRKACG, CDH1, SOX17, B3GAT2, PPARD,
EDN1, CASP8, MMP9, NCAM1, ATP8A2, ZFYVE19, BAX, MPO, DNAL1, SLC22A1, MYC, IL13, HMGB1, ATP8B2, CYP2C19, CASP1, UTP4, AHR, NR1H3, CD34, PTGS2, ESR1, PTPRC, CCND1, CXCL10,
GPC3, IL33, SYP, KRT20, CCL4, LGALS3BP, SREBF2, CXCL1, IFNA1, MUC1, CDX2, ASS1, GAST, NLRP3, ENTPD2, NQO1, ADIPOQ, CCR2, GOT2, FGF21, ITGAM, TLR2, CSF3, LDLR, FASLG,
MAFG, LPL, CYP2C8, CYP1A1, KEAP1, FOXP3, MUC2, MAPK8, ACOX1, CCL5, MUC5AC, GCLC, MMP2, APOE, MME, RBPJ, ATP8B3, ATP11A, MYD88, REN, CKM, SLC47A1, AGT, SLC22A8, KRT8,
DNTT, CKB, TLR9, GGT7, CKMT1B, CKMT2, INVS, CHGA, HSPA5, TNFRSF1A, HIF1A, TNFRSF25, EGR1, ATP10D, SERPINC1, CDKN2A, VCAM1, PTH, APOC2, CD36, FOXA3, HAMP, SRC, CTLA4, CD274,
GNAS, SLCO3A1, ABCC1, FABP1, XBP1, KIT, OXT, PIGR, MLXIPL, ERN1, COL1A2, SPINK1, GSR, ABCC6, ALK, FASN, AVP, NPC1L1, PNLIP, SERPINE1, RDX, CPT1A, FECH, APOC3, HLA-DRB1,
ATF6, BLVRA, SCARB2, PECAM1, PIK3C3, A2M, AQP1, DPP4, HLA-B, CASP9, MYH14, DLST, CD1D, HFE, ATP10A, ARG1, MET, IL22, VWF, NFKBIA, SCD, OTC, IFNA2, MUC6, ABCC5,
ABCG1, ACOX2, CD19, ABCC8, SMAD7, POLG, LGR5, SHH, GSTA1, SMPD1, G6PC2, LGALS3, PDGFRB, LOXL2, LCN2, G6PC3, TGFBR2, OSM, CLDN2, LRAT, CCL3, MLKL, TAC1, GGT6, CD163,
ELN, LCAT, TLR3, GOT1, SLCO6A1, SOCS3, CXCL2, PRSS1, CREB1, SULT1E1, HADHA, ATP9A, PRKCZ, CD44, DDIT3, PROM1, STK11, BCL2L1, PTEN, TNFRSF10A, NOX4, CLEC4F, DBT, SPHK2, IL5,
ACTA2, CES1, GRP, TGFB2, ATP11B, LIPC, THPO, LIPA, DHRS9, CSF2, GSTA2, MAT1A, TNFSF12, TRPV1, KDR, IFNA17, TGFA, ERBB2, NOS3, TM6SF2, JAK2, BGLAP, TRPA1, MLN, RFX6,
CCR5, SLC10A6, ATP8B4, PLG, RIPK3, SLC25A12, ASGR1, GJB1, IFNA16, FOXO1, IFNA8, IFNA6, S100A4, MTTP, IFNA5, IFNA4, LOX, STAT1, IFNA21, IFNA7, ZIC3, IFNA13, IFNA10, PRF1, SLC22A6,
G6PD, PRL, IFNA14, IL31, TIMP2, F7, HPRT1, C3, ELANE, PPY, CELA3B, TNFRSF10B, PDGFB, ANO1, PRKCA, ENO2, ALDH18A1, NOTCH1, TRIM21, EPHX1, MAP3K5, CYP2C18, CYP3A5, TAP1, HPGDS,
CXCL5, GCLM, FOS, NOS2, ITPR3, GSK3B, RIPK1, FUT2, CELA1, TFRC, EPO, NPPB, NR3C1, H6PD, SORD, TLR5, S1PR3, LTF, ABCC12, TNFRSF12A, HSPA4, TBX19, UQCRFS1, MB, CXCL9,
CYBB, ACACA, CCL20, TFAM, PCK1, CXCR3, FCGR3B, NCOR1, CD80, STX3, MMP13, EIF2AK3, SULT1B1, CXCR2, OPTN, RARA, B2M, FGFR2, CYP2A6, BRAF, TXN, XDH, CTSB, NGF, IFNB1,
AQP7, GUSB, MT1E, PRKCSH, ITGB2, HMGCS1, MAF, CYP3A7, FCGR3A, GATA4, CHIT1, SQSTM1, STXBP2, ATG7, COL3A1, TTC17, EFEMP1, RSPO1, PDHX, IDH1, SULT1C4, INSR, TGFBR1, F11R, BECN1,
FAS, MMP1, FOXA1, HSD3B1, ANPEP, NR1D1, NOX1, PDCD1, SLC27A2, PYY, SNAI1, VPS33A, TERT, WNT3A, ALDOB, CD86, CYGB, HHEX, GATA6, OPRM1, CD40, GLB1, AMACR, FGF2, SLCO4C1,
SLC25A15, THY1, CRYGC, CDKN1A, PLAU, ANXA5, PKM, KLRK1, CLDN3, GLI2, YAP1, GGT5, MCL1, TLR7, NFE2, TNFSF10, APOA2, TAP2, CDIPT, DGAT1, GLP1R, FLT1, SLC9A3, VEGFC, IL15,
ITGAX, IFNL3, PRSS58, SDC1, GLI1, CXCR4, ESR2, SLC22A5, CPT2, AP1S1, NOTCH3, SLC22A9, HLA-A, HSP90AB1, IL2RA, FADD, SLC47A2, PLIN2, ARG2, CYP51A1, CYP46A1, TGM2, DGAT2, SULT1C3, NBAS,
ATF4, GSTM1, ABCC11, PCSK1, RETNLB, HAVCR1, RHOA, HSP90AA1, ESCO1, CX3CL1, MNT, UCP2, GNMT, JAK1, CRH, EIF2AK2, KLHL12, GZMB, SLC10A4, GHRL, IKBKB, TALDO1, PCSK9, ABCB7, ATP6AP1,
PRTN3, LBP, ATP9B, MRC1, VIP, CXCL16, CD1E, AOC3, SERPINA7, TMPRSS2, NODAL, CXCL12, CD1B, IL7, SEC63, VIM, CHUK, SLC2A2, ITGB6, SLC29A1, IDH2, CST3, ORM1, PEX12, SLC22A2,
EZR, AQP9, CD1A, FOXL1, SOD2, CFLAR, ATG5, VPS50, SLC5A1, TACR1, MADCAM1, CD1C, ABCB6, CETP, CD38, ORM2, CCL25, ENG, GRPR, COMMD1, MAPK9, TCFL5, FGFR1, BHMT, IRF3,
ARF6, TMBIM4, PIK3C2A, PGF, TPMT, SOCS1, RETN, MAN1A2, ARID1A, RNF43, SELP, SCO1, HSD17B13, SLC10A7, KNG1, HRH1, H3-5, H3-3B, EHHADH, H3C12, FBL, SAA2, H3C13, SRY, MUC4,
SMAD9, H3-4, ACLY, AXIN1, ESCO2, MAOB, SAA1, TXNIP, NPY, ASL, CLDN4, FGR, HMGCS2, SPHK1, IGFBP3, LECT2, ABCA4, SLC15A1, SERAC1, ENO1, DNMT1, CD5, MDM2, CD40LG, PENK,
AQP2, TRPV4, FGF23, MBOAT7, CSH1, HBEGF, IL1R1, LEPR, SDHC, SLC22A4, HADHB, CALM3, AANAT, THBS2, HSD17B4, PNPLA2, DLL4, NPHP3, CD79A, CEBPA, LY96, CALML3, CALML5, CCN1, FMO3,
CALML6, CALML4, SLC2A4, TRMU, TBL1X, PLTP, CAV1, IL31RA, MAOA, STAR, CSH2, CES2, THBS1, MSLN, TNFSF11, DHCR7, ANO8, SCYL1, SLC28A1, SLC10A5, CTRB1, MTM1, CTRB2, NTS, MRGPRD,
UCP1, CDH17, CD69, PEX5, SLC45A2, SELE, CD28, IRS1, CDH2, SUCLG1, SERPINH1, NTRK1, GPX4, DR1, PKD1, BRCA1, APOA4, SLC2A1, CHI3L1, UQCR11, LEFTY2, ACOX3, OSMR, POR, ITPR2,
HDAC9, ALAS1, SULT1A1, PDGFRA, POGLUT1, LPAR1, ANGPT1, NOG, GHR, SQLE, PEMT, DUOX2, CANX, GLIS3, CEACAM1, ALG8, AGER, TRADD, IGF2, IL12RB2, RAB8A, PGM1, LIPE, MMP8, STAT6,
PARP1, HESX1, RPS6KB1, XIAP, CEBPB, LPA, PLEC, DLL1, ADAMTS13, PEX16, FUT4, GSTM3, CX3CR1, EP300, WDR83OS, INSIG1, CTSS, HLA-DQA1, ONECUT2, B3GALNT1, IGF1R, HLA-DQB1, DES, IHH, GC,
MAPK1, MMP3, LIPF, SLC25A37, RELA, STAT5B, TUBGCP2, PGR, BRCA2, FLT4, CDC42, ASPG, GCK, MAP2K1, IGFBP1, REG3A, DVL1, ATP7A, VLDLR, FTCD, NAT2, ATM, PF4, GSDMD, PPFIBP2,
CYP27B1, DLK1, CCR6, RAPGEF3, NEUROG3, POTEF, AREG, NR1H2, GOLPH3, CSF1R, APAF1, RAPGEF4, CD81, IL6R, ESRRG, SSB, TNFRSF8, KMT2D, ATP10B, STAT5A, CCRL2, CPS1, PROX1, HS6ST1, TTC19,
GGCX, SIRT3, SERPINA6, MUC16, CA2, BMP4, SSTR2, UGCG, MX1, GJB2, GOT1L1, GCFC2, LHX4, IL7R, IARS1, SERPINA3, DUOX1, EPAS1, NEK8, CYP17A1, NOD2, MVK, CRY1, ABCA3, TAT,
APP, LPIN1, CD24, CTSD, CH25H, JAG2, IRF5, GDF15, ACSL1, ERVW-1, CDH5, ADAM17, PON1, KLF4, PTCH1, MMP12, PER2, KMT2C, FETUB, WNT7B, FABP2, MSN, PTPN11, PKD2, TNFRSF11B,
HMOX2, EDNRB, SDHB, GNRH1, DHCR24, GPER1, SCP2, CRYZ, NCOA6, SCAP, FOXM1, BIRC5, FOXO3, BDNF, LYVE1, SOX2, MAP1LC3B, KLF6, HDAC1, TRIM8, PPIF, SLC40A1, FGF13, PEX26, TJP3,
IL9, IMMT, CYB5B, MAT2A, CA3, CYP4A11, SLC22A11, GLI3, STX11, CXCL11, KCNJ11, GPAM, LAMP1, SLC28A2, IL1RN, LAP3, CALR, MFN2, ABCB5, GFAP, S1PR4, HMBS, NLRC4, AXIN2, NT5E,
ADH1A, AOC1, MARCHF6, TREM2, SP140, MIF, TG, HSPB3, ECHS1, GPD1, CYP1B1, TNNI3, STAT4, NPPA, KITLG, WNT10A, SRRT, MAFK, F9, CEL, BAMBI, SLC22A3, PTGS1, CSF1, AMFR,
ALAS2, TBX3, PPARGC1B, AIM2, MRGPRX1, ADH7, SLC25A20, NRAS, ERVFRD-1, CDK4, PAPSS2, FBLN2, PDYN, LTA, PDGFA, LIN28B, UGT3A1, MC2R, TREM1, VPS51, NOTCH4, NCOA1, CXCR6, AR, HEY1,
IKBKG, PDX1, LAMP2, NR3C2, CLOCK, OGA, HSD11B2, PDPN, POU5F1, ADA, BCL6, NANOG, SLCO2A1, TTPA, FFAR2, PCK2, REL, LYRM7, LPCAT1, PTBP1, S100A9, DIABLO, ANGPTL4, AHSG, SOD1,
CIDEC, CD9, GJA1, DEFB1, ENDOG, SULT2B1, NF1, SPATA31A3, AGTR1, GFER, AMY2A, CD63, GALK1, VMA22, SERPINA11, CYP26A1, POSTN, IDO1, CYB5A, PAQR7, CCBE1, APLN, FGB, RUBCN, ITGB1,
THBD, ATPAF1, TFEB, TNFSF13B, PAH, PHB2, ANGPT2, ABCB8, CROT, ACADM, GSTA4, ACO1, HJV, ACACB, BCL2L11, BNC1, CNR1, ABCC9, COX17, SLC26A3, ENPP7, GATA3, EDNRA, RGN, WNT2,
ESX1, ANKRD1, RAG2, CLDN5, CISH, ABCA12, SHC1, ENTPD1, SNAPC4, CTBP1, UNC13D, LPCAT3, CR2, PINK1, ANGPTL3, NR4A1, SLC15A2, IL3, MAP3K7, PLIN1, TEK, S1PR5, POLG2, ERV3-1, LPCAT2,
MGAM, ABCD4, ANXA4, CCKAR, SLC11A2, FURIN, PITX2, CYP19A1, ALAD, GYS2, BIRC2, ELAVL1, MALRD1, PAPPA, TPO, SLC6A6, MAP2K4, AMH, MEN1, NBEAL2, ZNF740, AKR7A3, JUND, CALCB, IL4R,
MAPK14, MPI, CYP24A1, CD207, GOLM1, NLRP1, SI, ABCG4, KHDRBS3, ADK, SLC22A10, REG3G, IL2RG, DICER1, MBL2, GATA1, DKK1, HSD11B1, LPAR5, PLAT, SMPD3, TRAF6, ANK1, TACSTD2, AMY2B,
AQP11, CPT1B, DNAH11, ICOS, SAV1, FCGR2B, FAM111B, CPT1C, CASP7, SELL, CD27, SIRT6, PAX5, BICC1, HAVCR2, CYP2A13, TGFB3, ITGB3, ULK1, RAB10, CLU, ACOT1, IL17F, RUNX1, TIMP4,
ITCH, ZEB1, PKLR, AHCY, PRDX3, ATOX1, CCNB1, TFR2
